hypouricemia, renal, 2
Homo sapiens, GenCC gene-disease validity submissions

Identifier: MONDO:0012793

Genes (1):
- SLC2A9 (solute carrier family 2 member 9): moderate (autosomal dominant, Ambry Genetics); strong (autosomal recessive, Labcorp Genetics (formerly Invitae)) PMID:2180765 PMID:19706426; limited (autosomal dominant, Labcorp Genetics (formerly Invitae)) PMID:18701466 PMID:19026395; strong (semidominant, PanelApp Australia) PMID:19026395 PMID:19926891
